actin polymerization or depolymerization
Xenopus laevis, Gene Ontology annotations

Assembly or disassembly of actin filaments by the addition or removal of actin monomers from a filament.

Identifier: GO:0008154
Parent terms: is a actin filament organization
Child terms with annotated genes: actin filament polymerization (6); actin filament depolymerization (6)
Aspect: biological process
Evidence codes: IEA electronic annotation; ISS sequence or structural similarity

Genes annotated directly (3):
- evl.L (Enah/Vasp-like L homeolog): acts upstream of or within, IEA; ISS
- evl.S (Enah/Vasp-like S homeolog): acts upstream of or within, IEA
- vasp.L (vasodilator stimulated phosphoprotein L homeolog): acts upstream of or within, IEA

Further genes annotated to more specific terms (12):
- cfl1.S (cofilin 1 (non-muscle) S homeolog)
- catip.L (ciliogenesis associated TTC17 interacting protein L homeolog)
- cfl2.L (cofilin 2 (non-muscle) L homeolog)
- dstn.L (destrin, actin depolymerizing factor L homeolog)
- arpc2.L (actin related protein 2/3 complex subunit 2 L homeolog)
- dstn.S (destrin, actin depolymerizing factor S homeolog)
- rac1.L (Rac family small GTPase 1 L homeolog)
- was.S (WASP actin nucleation promoting factor S homeolog)
- cfl2.S (cofilin 2 (non-muscle) S homeolog)
- cfl1.L (cofilin 1 (non-muscle) L homeolog)
- was.L (WASP actin nucleation promoting factor L homeolog)
- adprhl1.L (ADP-ribosylhydrolase like 1 L homeolog)
